regulation of T-helper cell differentiation
Bos taurus, Gene Ontology annotations

Any process that modulates the frequency, rate or extent of T-helper cell differentiation.

Identifier: GO:0045622
Parent terms: is a regulation of CD4-positive, alpha-beta T cell differentiation; is a regulation of immune response
Regulates: regulates T-helper cell differentiation
Child terms with annotated genes: negative regulation of T-helper cell differentiation (13); positive regulation of T-helper cell differentiation (7); regulation of T-helper 1 cell differentiation (4); regulation of T-helper 2 cell differentiation (5); regulation of T-helper 17 cell differentiation (14)
Aspect: biological process
Evidence codes: IEA electronic annotation

Genes annotated directly (1):
- BOLA-DRA (major histocompatibility complex, class II, DR alpha): involved in, IEA

Further genes annotated to more specific terms (19):
- JAK3 (Janus kinase 3)
- ASCL2 (achaete-scute family bHLH transcription factor 2)
- BRD2 (bromodomain containing 2)
- NLRP3 (NLR family pyrin domain containing 3)
- LOXL3 (lysyl oxidase like 3)
- NFKBIZ (NFKB inhibitor zeta)
- SMAD7 (SMAD family member 7)
- ANXA1 (annexin A1)
- EP300 (E1A binding protein p300)
- RC3H1 (ring finger and CCCH-type domains 1)
- IL23A (interleukin 23 subunit alpha)
- TBX21 (T-box transcription factor 21)
- RC3H2 (ring finger and CCCH-type domains 2)
- FOXP3 (forkhead box P3)
- CD69 (CD69 molecule)
- SOCS5 (suppressor of cytokine signaling 5)
- BCL6 (BCL6 transcription repressor)
- IL27 (interleukin 27)
- ZC3H12A (zinc finger CCCH-type containing 12A)
